C19orf18 (Homo sapiens): relations recorded in MSigDB transcription factor motif sets

C19orf18 has its expression controlled by ESRRA; HMGA1.